# Subpallium cell, Subpallium

Organism: Homo sapiens
Source: CellMarker 2.0
Tissue: Subpallium
Condition: normal

Marker genes (8):
- ANGPT2 (angiopoietin 2): experiment (PMID 34737447)
- ETV1 (ETS variant transcription factor 1): experiment (PMID 34737447)
- LHX6 (LIM homeobox 6): experiment (PMID 34737447)
- MEIS2 (Meis homeobox 2): experiment (PMID 34737447)
- NKX2-1 (NK2 homeobox 1): experiment (PMID 34737447)
- NR2F1 (nuclear receptor subfamily 2 group F member 1): experiment (PMID 34737447)
- NR2F2 (nuclear receptor subfamily 2 group F member 2): experiment (PMID 34737447)
- ZFHX3 (zinc finger homeobox 3): experiment (PMID 34737447)

Papers: Interneuron origin and molecular diversity in the human fetal brain. Nature neuroscience 2021 (PMID 34737447)
